DUSP22 (Homo sapiens): relations recorded in curated interaction databases

DUSP22 interacts with ABCE1 (BioGRID) [PMID 28675297]; ACACB (IntAct/BioGRID) [PMID 28330616]; APOL2 (BioGRID) [PMID 27432908]; APRT (BioGRID) [PMID 27432908]; ARF1 (BioGRID) [PMID 27432908]; ARF4 (BioGRID) [PMID 27432908]; ARF5 (BioGRID) [PMID 27432908]; ARFIP2 (IntAct/BioGRID) [PMID 28514442, 33961781]; ARHGAP1 (BioGRID) [PMID 28675297]; ARL1 (BioGRID) [PMID 27432908]; ASNS (BioGRID) [PMID 28675297]; ATXN10 (BioGRID) [PMID 27432908]; BZW1 (BioGRID) [PMID 33961781]; C12orf75 (IntAct/BioGRID) [PMID 28514442, 33961781]; CALM1 (BioGRID) [PMID 33961781]; CALM2 (BioGRID) [PMID 33961781]; CALM3 (BioGRID) [PMID 33961781]; CALML3 (BioGRID) [PMID 33961781]; CANT1 (BioGRID) [PMID 27432908]; CCNY (BioGRID) [PMID 33961781]; CCNYL1 (IntAct/BioGRID) [PMID 28514442, 33961781]; CDK1 (BioGRID) [PMID 28675297]; CHCHD3 (BioGRID) [PMID 27432908]; CHP1 (BioGRID) [PMID 27432908]; CLPB (BioGRID) [PMID 28675297].
DUSP22 interacts with COPG1 (BioGRID) [PMID 28675297]; CORO7 (BioGRID) [PMID 28675297]; CSNK1G3 (IntAct/BioGRID) [PMID 28514442]; CTNNA2 (IntAct/BioGRID) [PMID 28514442]; CUEDC1 (IntAct/BioGRID) [PMID 28514442]; CYB5B (BioGRID) [PMID 27432908]; DCAKD (BioGRID) [PMID 27432908]; DIABLO (IntAct/BioGRID) [PMID 28514442, 33961781]; DIS3 (BioGRID) [PMID 28675297]; DUSP23 (BioGRID) [PMID 27432908]; DUSP28 (BioGRID) [PMID 27432908]; ECH1 (IntAct/BioGRID) [PMID 28330616]; EIF2B4 (BioGRID) [PMID 28675297]; EIF4E2 (IntAct/BioGRID) [PMID 28514442]; ERGIC1 (BioGRID) [PMID 27432908]; ERICH5 (IntAct/BioGRID) [PMID 28514442]; FAM177A1 (BioGRID) [PMID 27432908]; FBXO7 (IntAct/BioGRID) [PMID 28514442]; GANAB (BioGRID) [PMID 28675297]; GAPVD1 (BioGRID) [PMID 28675297]; GCN1 (BioGRID) [PMID 28675297]; GNA11 (IntAct/BioGRID) [PMID 28514442]; GNA13 (IntAct/BioGRID) [PMID 28514442]; GNA14 (IntAct/BioGRID) [PMID 28514442, 33961781]; GNAI1 (BioGRID) [PMID 27432908].
DUSP22 interacts with GNAI2 (BioGRID) [PMID 27432908]; GNAI3 (BioGRID) [PMID 27432908]; GNAO1 (IntAct/BioGRID) [PMID 28514442]; GNAQ (IntAct/BioGRID) [PMID 28514442, 33961781]; GNG5 (IntAct/BioGRID) [PMID 28514442]; HAX1 (BioGRID) [PMID 28675297]; HLCS (IntAct/BioGRID) [PMID 28330616]; HMOX2 (BioGRID) [PMID 27432908]; HOXA1 (IntAct/BioGRID) [PMID 21988832]; HPCAL1 (IntAct/BioGRID) [PMID 28514442, 33961781]; HRAS (IntAct/BioGRID) [PMID 27432908, 28514442, 33961781]; HSD17B4 (IntAct/BioGRID) [PMID 27880917]; IKBIP (IntAct/BioGRID) [PMID 28514442]; INPP5A (IntAct/BioGRID) [PMID 28514442, 33961781]; KCTD21 (IntAct/BioGRID) [PMID 28514442, 33961781]; KRAS (BioGRID) [PMID 27432908]; LAMTOR1 (IntAct/BioGRID) [PMID 28514442, 33961781]; LAMTOR4 (IntAct/BioGRID) [PMID 28514442]; LARS2 (IntAct/BioGRID) [PMID 28514442, 33961781]; MAP2K4 (HPRD) [PMID 11346645]; MAP2K7 (HPRD) [PMID 12138158]; MAPK14 (HPRD) [PMID 11346645]; MAPK8 (HPRD) [PMID 12138158]; MBP (BioGRID) [PMID 33961781]; MCL1 (BioGRID) [PMID 27432908].
DUSP22 interacts with MCM4 (BioGRID) [PMID 28675297]; MCM6 (BioGRID) [PMID 28675297]; MEAK7 (BioGRID) [PMID 27432908]; MFF (BioGRID) [PMID 27432908]; MOSPD1 (BioGRID) [PMID 27432908]; MTCH1 (BioGRID) [PMID 27432908]; MTCH2 (BioGRID) [PMID 27432908]; NAP1L4 (BioGRID) [PMID 28675297]; NME1 (BioGRID) [PMID 27432908]; NME2P1 (BioGRID) [PMID 27432908]; NME3 (BioGRID) [PMID 27432908]; NRN1 (IntAct/BioGRID) [PMID 28514442, 33961781]; NSF (BioGRID) [PMID 28675297]; OPA1 (BioGRID) [PMID 28675297]; PAG1 (IntAct/BioGRID) [PMID 28514442]; PALM (IntAct/BioGRID) [PMID 28514442]; PCYOX1 (BioGRID) [PMID 27432908]; PDXDC1 (BioGRID) [PMID 28675297]; PGRMC1 (BioGRID) [PMID 27432908]; PGRMC2 (BioGRID) [PMID 27432908]; POTEF (IntAct/BioGRID) [PMID 28514442, 33961781]; PPM1A (BioGRID) [PMID 27432908]; PRAF2 (BioGRID) [PMID 27432908]; PSMD10 (BioGRID) [PMID 27432908]; PTP4A2 (BioGRID) [PMID 36300783].
DUSP22 interacts with PTPN6 (IntAct/BioGRID) [PMID 28330616]; PTPRG (IntAct/BioGRID) [PMID 28514442, 33961781]; PTRH2 (BioGRID) [PMID 27432908]; QKI (BioGRID) [PMID 27432908]; RAB10 (BioGRID) [PMID 27432908]; RAB14 (BioGRID) [PMID 27432908]; RAB5A (BioGRID) [PMID 27432908]; RAB5C (BioGRID) [PMID 27432908]; RAB9A (BioGRID) [PMID 27432908]; RAP1A (IntAct/BioGRID) [PMID 27432908, 28514442]; RMDN3 (BioGRID) [PMID 28675297]; RPL27A (IntAct/BioGRID) [PMID 27880917]; SAMM50 (BioGRID) [PMID 27432908]; SCAMP3 (BioGRID) [PMID 27432908]; SEC22B (BioGRID) [PMID 28675297]; SMS (BioGRID) [PMID 28675297]; SNAP23 (BioGRID) [PMID 27432908]; SPECC1L (IntAct/BioGRID) [PMID 28514442]; SRP54 (IntAct/BioGRID) [PMID 28514442]; SRPRA (BioGRID) [PMID 27432908]; STMN1 (IntAct/BioGRID) [PMID 28330616]; STX16 (BioGRID) [PMID 27432908]; SVIP (IntAct/BioGRID) [PMID 27432908, 28514442]; SYNGR1 (BioGRID) [PMID 27432908]; TAGLN2 (BioGRID) [PMID 27432908].
DUSP22 interacts with TIMM17A (BioGRID) [PMID 27432908]; TIMM17B (BioGRID) [PMID 27432908]; TMCO1 (BioGRID) [PMID 27432908]; TMEM11 (BioGRID) [PMID 27432908]; TMEM70 (BioGRID) [PMID 27432908]; TMUB1 (BioGRID) [PMID 27432908]; TMX1 (BioGRID) [PMID 27432908]; TMX3 (BioGRID) [PMID 27432908]; TOMM40 (BioGRID) [PMID 27432908]; UBTD2 (IntAct/BioGRID) [PMID 28514442]; ULBP2 (IntAct/BioGRID) [PMID 28514442]; ULBP3 (IntAct/BioGRID) [PMID 28514442]; UNC45A (BioGRID) [PMID 28675297]; USP5 (BioGRID) [PMID 28675297]; VAMP3 (IntAct/BioGRID) [PMID 28514442, 33961781]; VTI1B (BioGRID) [PMID 27432908]; WDR18 (BioGRID) [PMID 27432908]; YES1 (IntAct/BioGRID) [PMID 28514442]; YME1L1 (BioGRID) [PMID 28675297].